# GO0003840 gamma glutamyltransferase activity

Organism: Mus musculus
Source: miEAA, miRWalk GO mature

microRNAs (1):
mmu-miR-9-5p
